GO term: positive regulation of collagen fibril organization
Species: Xenopus laevis
Database: Gene Ontology annotations
Description: Any process that activates or increases the frequency, rate or extent of collagen fibril organization.
Identifier: GO:1904028
Synonyms: positive regulation of collagen fibril organisation; positive regulation of fibrillar collagen organization; up regulation of collagen fibril organisation; up regulation of collagen fibril organization; up regulation of fibrillar collagen organization; up-regulation of collagen fibril organisation
Parent terms: is a positive regulation of extracellular matrix organization; is a regulation of collagen fibril organization
Regulates: positively regulates collagen fibril organization
Aspect: biological process
Evidence codes: ISS sequence or structural similarity

Genes annotated directly (2):
- colgalt1.S (collagen beta(1-O)galactosyltransferase 1 S homeolog): acts upstream of or within, ISS
- colgalt1.L (collagen beta(1-O)galactosyltransferase 1 L homeolog): acts upstream of or within, ISS
